Organism: Homo sapiens
Source: Orphanet rare diseases and associated genes

Associated genes (1):
- BRCA1 (BRCA1 DNA repair associated): major susceptibility factor, PMID:22006311

Disease: Primary peritoneal carcinoma
Primary peritoneal carcinoma (PPC) is a rare malignant tumor of the peritoneal cavity of extra-ovarian origin, clinically and histologically similar to advanced-stage serous ovarian carcinoma.
Identifier: ORPHA:168829
Parent terms: is a Primary malignant peritoneal tumor
